Gene set: PMC3669416-pone.0064838.s001.xls-mHTT-NR3C1 NR3C1
Species: Homo sapiens
Database: Enrichr library Rummagene transcription factors
Study: PMC3669416
Set type: gene sets mined from supplementary tables of open-access papers
Resource: https://rummagene.com/

Genes (370):
IKBKB, TBL1X, EIF2AK2, PRKDC, G3BP1, MAGED1, H4C15, CAMK2G, MRE11, WBP4, PCK1, RRN3P2, TUBG1, SMARCA5, PRDM2, LYAR, ERCC3, TNFRSF10A, FOSL1, H1-2, SUPT3H, H3-5, TRRAP, HLA-DRA, CHUK,
SYN1, HDAC5, SMC3, FASLG, SUMO2, FOXO4, HSP90AA1, PARP1, SAT1, H4C13, DNM2, ERCC6, RARA, IRF7, CSNK2A2, PIDD1, PKM, DCTN1, FKBP1C, HDAC3, ATR, TERT, WRN, ANXA7, TAF15,
CCL3L1, G3BP2, BCOR, PSMD11, TAF10, TP53INP1, EWSR1, SRF, RNF41, GTF2H1, EPS15, BAZ1B, LMO2, PARK7, RNF185, THRA, YBX1, GTF2I, LDB1, POU5F1, CTCF, MECOM, RXRA, JUN, EEF1A1P5,
PHF1, CCL3L3, USP11, HOXB7, UBE2I, PSMD2, HDAC1, SP1, SREBF1, IMMT, SNW1, PBX1, EMD, GTF2F1, BCL11A, SETDB1, H4C9, MAPK8, SMARCA2, POU5F1B, AKT1, EEF1A1, L3MBTL1, ONECUT1, PRMT1,
SMARCB1, SUMO3, H4C5, MTA2, MAPK1, TOP1, TAL1, IKBKG, NPAS2, SMARCC2, FZD7, CRADD, TBP, CCL18, COPS5, CBFA2T2, ARRB1, USP2, RB1, RFC1, KPNA2, KAT5, BCL11B, TAF8, CBL,
EEF2, NPM1, SMURF1, USP7, HDAC2, TAF2, BTRC, POT1, BCL6, DAXX, UCHL5, PIAS3, TP53BP1, LRIF1, GAPDH, HOXA10, RAP1B, BAIAP2L1, H4C11, CTBP1, CSNK2A1, SAP130, H4C14, POU2F2, VDR,
NCOR1, RNF4, ARHGDIA, KAT2A, ARIH2, NUCLEOLIN, BRCA1, PACSIN2, RPS6KA5, HOXB9, DLG4, CCND1, CASP6, ESR1, FKBP1A, TK1, E2F4, TNFRSF10C, LIMK1, H4C8, MSH2, EP300, CREB1, MAFK, TADA2A,
GTF2F2, RBM39, SRC, HMGB2, NFKB2, NOS3, NR1H4, BRCA2, THRB, CD40, NFE2, GRB2, NGFR, UBC, ARID4A, RAP1BL, TLE1, MBD3L1, SMARCAD1, H4C4, PABPC4, MED1, PAX3, SNCA, TNFRSF10D,
CDK9, GSK3B, COL9A2, H4C1, DVL2, CDK2, GADD45A, UBE3A, SMARCC1, XRCC5, NFKBIA, RPL23, PSMC3, ARNT, SRRM1, HSP90AA4P, TERF2IP, PACSIN3, H4C12, EIF2S2, VHL, E2F1, HAP1, YWHAQ, EIF3F,
UBTF, AIRE, PAPOLA, RBBP7, RPS14, CCL3, TP53, PAK1, TRADD, CARM1, IKZF4, ANAPC5, ILF3, PYGO2, CALM1, IRS1, MEF2D, BAK1, NCOA6, YWHAZ, PSEN1, SNAPIN, DNAJC13, NCOA1, TOPORS,
MCM2, TRIM28, KAT2B, MED25, ESR2, SOX2, FOS, FADD, HSPA8, STUB1, GTF2E1, ARL3, H4C6, TNFRSF10B, NR2E3, STAT3, HDAC7, PGR, TAF12, SNIP1, MAF, NBN, RIPK1, SQSTM1, MTOR,
POLR2B, MSX2, ID2, CCNA2, MKNK1, HES1, PRKCA, EGFR, TGIF1, PHB1, SH3GL1, KPNA3, BRCC3, PPID, SUMO1, CASP8, KAT7, RUVBL1, NDRG1, HDAC9, RALGDS, CDKN2A, RSF1, SMARCA4, TAF5,
GTF2H4, RUNX1T1, RRN3, MEN1, UHRF2, SREBF2, RHOA, TSC1, KMT2A, MYH9, NCOA3, CCNH, SRCAP, RPA2, MYBL1, CAMKK2, CSNK2B, RAF1, RUVBL2, UBR5, CCNB1, BHLHE41, DOT1L, PRMT5, SMAD3,
TBL1Y, CHEK1, CSNK2A3, KLF5, KCNE3, NCOR2, HIPK2, APC, H4C3, CD4, GTF2B, KAT6A, CCDC106, CDKN1A, NOTCH1, PLD2, CREBBP, SUDS3, SH3GL2, CUX1, PSMC5, MGMT, POLR2A, H4C16, XRCC4,
DEK, HSPA4, MYOD1, IKZF1, AGBL2, PFDN5, CDC37, TCF3, H3-3A, ATXN3, SFPQ, AXIN1, RAD23A, H4C2, NR3C1, PIAS4, CASP3, CDK1, TAF6, AR
